negative regulation of nucleotide metabolic process
Homo sapiens, Harmonizome dataset GO Biological Process Annotations 2015

Any process that stops, prevents, or reduces the frequency, rate or extent of the chemical reactions and pathways involving nucleotides. (Gene Ontology, GO_0045980)

Link: http://amigo.geneontology.org/amigo/term/GO:0045980
Set type: biological process

Genes (47):
- ADRA2A (adrenoceptor alpha 2A)
- AKAP6 (A-kinase anchoring protein 6)
- APLP1 (amyloid beta precursor like protein 1)
- ATP5IF1 (ATP synthase inhibitory factor subunit 1)
- CCR2 (C-C motif chemokine receptor 2)
- CDA (cytidine deaminase)
- DNAJC15 (DnaJ heat shock protein family (Hsp40) member C15)
- DRD2 (dopamine receptor D2)
- DRD3 (dopamine receptor D3)
- DRD4 (dopamine receptor D4)
- EDN1 (endothelin 1)
- EDNRA (endothelin receptor type A)
- EDNRB (endothelin receptor type B)
- EGLN1 (egl-9 family hypoxia inducible factor 1)
- FLCN (folliculin)
- GABBR1 (gamma-aminobutyric acid type B receptor subunit 1)
- GABBR2 (gamma-aminobutyric acid type B receptor subunit 2)
- GALR1 (galanin receptor 1)
- GALR2 (galanin receptor 2)
- GALR3 (galanin receptor 3)
- GNAI2 (G protein subunit alpha i2)
- GNAI3 (G protein subunit alpha i3)
- GPR87 (G protein-coupled receptor 87)
- GRM2 (glutamate metabotropic receptor 2)
- GRM3 (glutamate metabotropic receptor 3)
- GRM7 (glutamate metabotropic receptor 7)
- GRM8 (glutamate metabotropic receptor 8)
- GSK3A (glycogen synthase kinase 3 alpha)
- HRH3 (histamine receptor H3)
- HRH4 (histamine receptor H4)
- HTR1B (5-hydroxytryptamine receptor 1B)
- HTR1E (5-hydroxytryptamine receptor 1E)
- LTB4R2 (leukotriene B4 receptor 2)
- MAPK7 (mitogen-activated protein kinase 7)
- MLXIPL (MLX interacting protein like)
- NHERF4 (NHERF family PDZ scaffold protein 4)
- NPR3 (natriuretic peptide receptor 3)
- NPY2R (neuropeptide Y receptor Y2)
- OPRM1 (opioid receptor mu 1)
- P2RY13 (purinergic receptor P2Y13)
- PALM (paralemmin)
- PDE2A (phosphodiesterase 2A)
- PID1 (phosphotyrosine interaction domain containing 1)
- PPIF (peptidylprolyl isomerase F)
- PRKCA (protein kinase C alpha)
- SNCA (synuclein alpha)
- SSTR4 (somatostatin receptor 4)
